# negative regulation of wound healing, spreading of epidermal cells (GO:1903690)

Organism: Rattus norvegicus
Source: miEAA, GO Annotations indirect mature

microRNAs (9):
- rno-miR-132-3p
- rno-miR-144-3p
- rno-miR-21-3p
- rno-miR-21-5p
- rno-miR-212-3p
- rno-miR-216a-5p
- rno-miR-26a-5p
- rno-miR-26b-5p
- rno-miR-351-5p
